# seminal plasma

Organism: Homo sapiens
Source: Enrichr library Tissue Protein Expression from ProteomicsDB
Set type: proteins with high abundance in a cell line or tissue by mass spectrometry
Resource: https://www.proteomicsdb.org/

Genes (301):
PRLR, TKTL1, EDDM3B, ARHGAP20, RNF168, REG3G, WFDC9, DET1, IL27, LUZP1, SLC31A1, C1orf56, ITGA10, PIKFYVE, MOS, ROGDI, IFT70B, ZRANB1, SNAPC4, MAPKAP1, MICALL2, NHSL1, RIF1, PLA1A, WFDC8,
DNER, ESCO1, FAM110B, CHST14, KDM5B, H2AX, SPINT3, KIAA1671, CSF2, MCF2L, LZTR1, MTRF1, FBXO47, PATE3, UFSP1, VSTM2L, LRIF1, ANKRD65, PDGFA, MRPL37, CD177, TGFB1, SH3D19, SMR3B, CPO,
NPRL3, KREMEN1, KLK12, SLC1A4, STEAP2, MSMB, TOR2A, TOX2, CPNE9, CRISPLD1, KIAA0586, CGA, LAMB4, COL9A1, RIBC2, ZNF23, MARK4, TMEM81, OR51E2, CLOCK, PIWIL2, SSBP2, UNC5D, DEPDC1B, SPON2,
TMEM132E, LIPG, ZNF432, INHBB, SEMA3F, MKI67, MRPL24, ZNF384, LIFR, SLC67A1-AS, ZNF155, WDR86, DOP1A, CHODL, RAD17, PLA2G2A, PATE1, PBX4, TXNDC2, ETV6, TAF6, P2RX5, GNMT, ARID4A, PGAP6,
CTSO, ACR, CNTNAP2, FOXN1, ZNF671, TBC1D21, DEFB118, PNPLA8, KAT14, COL9A2, ANO7, KLK2, MAG, TCIM, ADRA2B, MRPL9, CRISP2, MRPS11, SBSPON, AGRP, TCHH, VEGFA, GGTA1P, GFRA2, LSR,
RAPGEFL1, JAKMIP2, ELSPBP1, NOTCH1, ZNF888, SCUBE2, BCL2L10, INSL6, DOCK10, BDKRB1, EDDM3A, KIDINS220, SYDE2, OBI1, MLANA, ZMYND15, PRDM5, TLCD3B, CCDC39, GNAS, PODXL2, ABRA, CNTN3, PIK3C2A, NPNT,
ATP8A1, KCTD15, PREX2, SLC26A3, PRSS1, HSPA1L, BRSK1, ZNF451, NXT2, DUSP19, ZNHIT6, OR12D3, ATN1, FTSJ1, SMCR8, PRSS22, EDNRA, ARAP2, ARHGAP10, DPEP3, GRM7, UNC13B, CIMAP1C, TTC17, ZNF276,
C2CD3, ANGPT1, LYPD3, VPS33A, CHD7, TMEFF2, POMP, SPOCK3, RCHY1, LIPI, PDCL, IL1R1, NPDC1, ATP9A, TXNDC16, PTCHD4, DEFB129, CASKIN2, B4GALNT3, CPNE4, EDIL3, OR4A15, HTN3, CDC50A, SMPD1,
MCRS1, DDR1, NDST2, SCN10A, GPATCH4, ZNF496, NEXMIF, PLA2G7, CPAMD8, INTS6L, DDN, C1QTNF1, SLC46A2, LINC01549, TMC5, CNGA4, FUT3, BLK, ADAM15, ARVCF, ACOT12, STRA6, LINC00324, ZNF837, OXNAD1,
PATE4, SBNO2, MRPL33, ASXL1, OVCH2, TRIM9, FUT6, CES3, TEX101, SLC26A2, ACP5, FRMPD1, SYT7, HTN1, HAUS7, RAB3B, TNFRSF18, SDHAF1, SALL4, DNAH2, PLCXD2, KRT28, ARHGAP8, KIF16B, GPR84,
POLR3GL, SH2D5, CRISPLD2, ENKUR, BSPH1, CPXM2, ALOX15B, AQP3, TTLL6, SETD1B, SH3YL1, ADAM7, DNAJB9, PRAMEF12, LRRC63, ZNF398, BACE2, MALT1, PGAP1, SHISA5, USP28, MORC4, RNASE13, MRPS9, ZNF609,
DEFB121, PI15, A4GALT, ADGRG2, NDEL1, CYP2B6, HES5, IL33R, FAM193A, KLHL21, SEMA3C, ADGRF5, NFYB, COBL, ANOS1, TRAK2, HS6ST1, CCN1, KLK11, TNFSF10, KCP, FAT2, PITPNM1, INTS1, RNF185,
CAMKK2
